# ZNF764 (zinc finger protein 764)

Organism: Homo sapiens
Source: ChIP-Atlas target genes
Method: ChIP-seq peaks within 1 kb of the transcription start site, averaged over public experiments; at most 1,000 genes are listed

Genes ranked by mean peak score (155):
NMRAL1, HMOX2, SLC4A2, AGO1, PLCD3, ACBD4, RPS19, WDR74, XPO5, POLH, LONP1, CATSPERD, MRPL54, APBA3, PLS1, NDE1, MARF1, RILP, CLPB, TRMT2A, RANBP1, ZCRB1, PPHLN1, PPP6R3, LAMB3,
PRPF38B, MTRNR2L2, SAGE1, CT45A10, RMND5B, KBTBD3, AASDHPPT, MPC1, PRAME, NDUFS7, SH3BGRL3, LRIG2, CRYBG1, ZNRF2, NDUFB10, PIGX, CEP19, RBIS, CSDE1, CLSPN, RBM17, RNF19B, DNAJB4, ADARB1, DPP9,
NAXD, PTPN23, TSPAN32, C11orf21, TPM1, FBXO24, RUVBL2, GYS1, MOSPD3, CFAP418, COMTD1, ERCC6, GSPT1, KLF10, CNEP1R1, POLR3E, PNISR, GSTA4, MRPL40, HIRA, C19orf25, CACNB3, POLG, KIAA0232, POLDIP3,
NOL10, C12orf57, RBM4B, NICN1, ACSS2, SIRT4, DDAH2, ILF2, SLC25A16, POLR2J3, MED23, DHX15, SMARCD2, NUP214, C15orf40, REXO5, ERI2, ELAVL1, TAF1B, H2BC5, PPIL2, ZC3H10, LZTR1, ELMOD1, FAM184A,
POLA1, PRUNE1, MINDY1, CDC20, OPLAH, HNRNPLL, DYNC2H1, MTIF2, ATP8B3, SLC29A2, MRPS11, MRPL46, RAVER2, MTREX, DHX29, NME1-NME2, NME1, H4C3, CABLES2, SLC25A38, TMEM170A, PRPF6, H4C15, H4C14, AURKAIP1,
TSPOAP1, KANSL2, SLC50A1, NOM1, HMGN4, TOP3B, SOCS1, PDE4A, UBE2L3, GLTPD2, EXOSC6, RPS29, CCDC71L, GTF2H4, C9orf40, WDR59, RTL10, GNB1L, PRKRIP1, H4C11, TMEM259, SLC30A6, RAB11A, POMZP3, NUDT15,
TMX4, DCT, SSBP1, SMG8, YAE1
